# PMC10350897-j biol-2022-0528-S1.pdf-181-USF2 USF2

Organism: Homo sapiens
Source: Enrichr library Rummagene transcription factors
Set type: gene sets mined from supplementary tables of open-access papers
Resource: https://rummagene.com/

Genes (60):
USH1C, USO1, USP10, USP11, USP13, USP14, USP15, USP2, USP21, USP26, USP28, USP30, USP31, USP32, USP33, USP34, USP37, USP38, USP39, USP4, USP40, USP42, USP43, USP45, USP47,
USP49, USP5, USP51, USP53, USP54, USP6, USP6NL, USP7, USP8, USP9X, USP9Y, USPL1, UST, UTP14A, UTP14C, UTP15, UTP20, UTP23, UTP6, UTRN, UTS2, UTS2B, UVRAG, UVSSA, UXT,
VAC14, VAMP1, VAMP2, VAMP3, VAMP4, VAMP5, VAMP7, VAMP8, VANGL1, VANGL2

Study: PMC10350897
